PF-05150122
Homo sapiens, Probes & Drugs

Targets (5):
- CYP2C9 (cytochrome P450 family 2 subfamily C member 9): biochemical pActivity 4.75
- CYP3A4 (cytochrome P450 family 3 subfamily A member 4): biochemical pActivity 4.91
- SCN2A (sodium voltage-gated channel alpha subunit 2): biochemical pActivity 5.69; cellular pActivity 5.69
- SCN8A (sodium voltage-gated channel alpha subunit 8): biochemical pActivity 5.79; cellular pActivity 5.79
- SCN9A (sodium voltage-gated channel alpha subunit 9): biochemical pActivity 7.53; cellular pActivity 7.34
